VPS53
Homo sapiens, miEAA, NPInter mature

microRNAs (27):
hsa-miR-665 hsa-miR-320a-3p hsa-miR-221-3p hsa-miR-186-3p hsa-miR-4306 hsa-miR-489-3p hsa-miR-1323 hsa-miR-664a-3p hsa-miR-877-3p hsa-miR-320d hsa-miR-328-3p hsa-miR-422a hsa-miR-22-3p hsa-miR-28-3p hsa-miR-185-3p hsa-miR-320b hsa-miR-6866-3p hsa-miR-378c hsa-miR-218-1-3p hsa-miR-636 hsa-miR-1224-3p hsa-miR-188-3p hsa-miR-3065-3p hsa-miR-378a-3p hsa-miR-212-3p
hsa-miR-378b hsa-miR-320c
